Scorpiops tibetanus: curated Gene Ontology annotations
Source: UniProt-GOA
Evidence codes: ISS sequence or structural similarity

extracellular region (cellular component, GO:0005576)
- P0DP36 (Potassium channel toxin alpha-KTx 23.3): located in, ISS
